# Multiple central nervous system lipomas

Organism: Homo sapiens
Source: Human Phenotype Ontology gene annotations

The presence of multiple lipomas located in the central nervous system.

Genes with this phenotype in their diseases (1):
- FGFR1 (fibroblast growth factor receptor 1): encephalocraniocutaneous lipomatosis (OMIM:613001)

Further genes annotated to more specific terms (4):
- ALDH3A2 (aldehyde dehydrogenase 3 family member A2)
- ALX1 (ALX homeobox 1)
- ALX3 (ALX homeobox 3)
- ZSWIM6 (zinc finger SWIM-type containing 6)

Identifier: HP:0100251
Synonyms: Lipomas of the central nervous system
Parent terms: is a Multiple lipomas; is a Benign neoplasm of the central nervous system
Child terms with annotated genes: Midline central nervous system lipomas (4)
